Relations of Homo sapiens TAPT1 in MSigDB transcription factor motif sets, through Pathway Commons

TAPT1 has its expression controlled by ATF2; CEBPA; CREB1; FOXF2; FOXO4; REPIN1; SP1; YY1.